Relations of Homo sapiens MAP2 in MSigDB transcription factor motif sets, through Pathway Commons

MAP2 has its expression controlled by BACH1; FOXJ2; HOXA4; HSF1; HSF2; JUN; LEF1; MECOM; MEIS1; NFE2; NFE2L1; NHLH1; PITX2; POU1F1; POU2F1; POU3F1; POU3F2; SMAD3; STAT1; STAT2; TAL1; TCF3; TEF.